# POU2F3 (POU class 2 homeobox 3)

Organism: Homo sapiens
Source: ChIP-Atlas target genes
Method: ChIP-seq peaks within 1 kb of the transcription start site, averaged over public experiments; at most 1,000 genes are listed

Genes ranked by mean peak score (1000):
BLCAP, CNOT12, ZBTB4, POLR2A, ZMIZ2, AHCY, ELL, PLEKHG2, ZNF428, STAT3, RRAS2, FAM219A, DNAI1, TUT1, RNF169, JAG2, ERCC2, ZCWPW1, MEPCE, PAX6, SUCNR1, AGRN, APOBEC3D, CBFA2T3, ELF3,
PANK4, ARPC5, CSK, FAM117A, HTR3E, TRMT112, PRDX5, PRKRIP1, UBA1, EGLN3, TMEM259, INTS6L, DIAPH1, OPA3, GTPBP1, PRRC2A, FBXO40, WWC2, SINHCAF, H2BC18, H2BC17, H2AC17, PHLPP1, REXO1, NFIB,
THRA, SLC1A5, PIM2, POU2F3, PRR15L, POU2AF2, POLM, HJV, MED16, ARHGEF11, LENG9, MEF2D, GRWD1, KCNN3, LRRC56, POLDIP3, UQCC2, TMEM39B, RRAS, POU2F1, CCDC107, TBXAS1, TTI2, H2BC4, H2AC6,
MAST2, H2BC21, H2AC20, TCF4, HORMAD2, EGLN2, RGS21, WDR74, ETV5, PKNOX1, MTA2, E2F3, PARP2, FCN3, DLX1, APOBEC4, KMT2A, PIK3C2B, PER2, H2AC19, H2AC18, ACTN4, ESRRA, PTPN7, HOXA5,
OR10J1, SIRT4, ZNF563, ERICH4, ITPRID1, H2BC26, H2AC25, LGR4, KAZN, ABCA12, SUGP2, ARMC6, HEPACAM2, LMAN2L, IRF3, BCL2L12, KCNAB2, SNTB2, CHD9, ANO7, CEP85L, H2AC15, PSAT1, ACBD4, H2BC11,
H2AC11, PEX11B, MYLK, UNC13B, LOC284898, APBA2, PLCXD1, CADM1, ADNP, PRDM10, FLACC1, MAFA, OSBPL2, H2BC5, DST, EIF3F, LOC105376731, TET2, SEMA3A, LRCH4, FBXO24, ZFHX4, CELA2A, AKT2, APOBEC3G,
KCNH7, GADD45A, HMGB3, TEP1, ART5, NAP1L4, FCHO1, OMG, GCNT2, FNBP4, H2BC8, H2AC8, PHC2, TSPAN13, H2BC12, H2AC12, FEZ1, H3C4, H2BC7, H2AC7, TOP1, TBC1D16, CDC25B, FOXP1, AXIN2,
PDZRN4, RUVBL2, GYS1, GSTA4, CIC, LIMA1, SLC25A12, H2BC14, H2AC14, OCEL1, NOTO, LRIG2, ARHGAP4, C2orf66, EFR3A, MYC, TTLL6, DLX6, ARL5A, BABAM1, DUSP23, HPCAL4, ADGRB2, JAG1, CABLES2,
RHBDD2, ABTB2, GFI1B, PFKFB4, TLR9, TRMT61B, PDZRN3, ATP1B2, ZCCHC24, ESRP1, ADI1, TRMT1L, SWT1, HDAC9, SPECC1, EHF, PDE2A, C12orf57, CACFD1, SPRTN, RUNX1, EXOC8, EN2, H2AC21, TAS1R1,
NOL9, TFRC, GPR137, BCLAF1, DPYSL2, RPL22, C1orf115, KANSL1L, MMP17, PLN, EGR2, SREBF2, TAX1BP3, EMC6, CPSF4L, RANBP9, SLC29A1, HNF1B, TRAF3IP2, H2BC10, ADNP2, GBA1, H3-3B, FGGY, ITSN1,
CRYZL1, CREB3L1, NT5C, PRKAG2, SPINDOC, TLE4, CNNM4, IKBIP, APAF1, RAB4B, CLDN14, AZGP1, PHF12, MISO1, TLN1, CREB3, CNBD2, GAL3ST1, UBE2S, PPP6R1, HMGA1, ASPM, TP53INP2, FKBP5, CDV3,
TAS2R41, LCORL, TNRC6B, NADK, JUND, NUDT15, FGFR2, NEUROG1, SYNJ2, NRXN3, CLSTN2, TMUB2, GPR75, ING1, RNF43, MLXIPL, FA2H, CDKN1C, PIGK, GARIN5A, EMC10, FAM120B, ABTB3, CTXND1, DLL3,
ATF7IP, CLTCL1, TXNRD1, ARID5B, HEXIM1, TAS2R30, POLR2J3, LIPG, TPGS1, CNGB3, RGS9, ANKRD26, PPP1R15B, SEMA4A, NFIA, FAXC, OVOL3, RAB35, CELF6, XRCC5, SMAD2, SLC19A3, NAALADL2, TMEM70, DACT3,
DLG2, PTPRJ, YPEL3, LGI2, ABCB6, FGF12, UBB, MTA3, KCTD6, TAS2R38, ATP6V0E2, OAZ2, ZNF680, NOTCH1, XPO7, ID2, ADTRP, LIMCH1, LTA4H, SESN3, SNED1, FAM222B, CARMIL3, TENT5A, HEMK2,
CHN2, CNTN1, SCNM1, LYSMD1, EPC1, H3C7, H2BC9, DHRS4L2, ITPRIP, CCL1, MAN1C1, RTN4, TPBG, PDE8A, H2AC4, SPATA13, TIPIN, TSLIG3A, PPME1, C2CD3, CIRBP, PRAME, CRTC1, CHD6, DHRS4L1,
EXOSC4, MYCN, POU6F1, EYA1, GNAT3, PGK1, DNMBP, HACL1, BTD, INTS5, RNF2, AADACL2, ATP6V1C2, PPFIBP1, TOLLIP, HMG20B, EOLA1, CCDC12, ACSL3, SEC23B, TEF, HOXA3, ZNF564, PROX1, SH3GL3,
BAHCC1, MID1IP1, TMEM256, DYNC2I1, SF3A3, SERTAD1, SBNO2, TTYH2, ARHGEF35, ZNF524, FIZ1, C1R, DDX1, DMAP1, CDK16, ADGRL2, SRF, ATF6, APOBEC1, METAP1, THOC3, COX7A2, EHMT1, USP8, PAQR4,
FZD8, DLL1, RIPOR2, NEDD4L, GGTA1, TAS2R31, MTRNR2L2, RABGAP1L, SNAP47, JMJD4, CDK12, H2BC15, ATP6V0C, EBF1, NHLH1, PRICKLE1, CHD7, TUBD1, RPS6KB1, SDHA, CCDC127, INTS6, PKHD1L1, LUC7L2, FMC1-LUC7L2,
FMC1, SEMA3E, BPIFA3, LRRC17, DDX50, ZP3, MEF2B, LLGL2, KRT33A, GTF2IRD1, GPR75-ASB3, MRPL24, ZNF575, SPTBN1, DPM2, NUP107, STK32C, LRRC27, OCIAD1, STK11IP, BCAR1, MAP4K1, EIF3K, LDB1, TNFAIP1,
IFT20, PCSK5, GRAMD2B, PLPP2, C11orf97, POLA2, TMED10, MRPL34, MMACHC, CCDC163, NFE2L2, CDK5RAP1, WDCP, SPAG9, AJUBA, RPL27, AMER1, TXNL1, POLR3B, ZSWIM7, ZNF821, UTP3, HES6, H2AC16, FAM76A,
TNRC6A, TLK1, CACYBP, FMN2, MAP4K4, TAS2R10, NDUFS3, KBTBD4, SMARCA4, KCNAB3, KLHL20, FADD, LRRN3, THBS2, RASAL2, NEDD9, RABEP2, SLC22A23, MNT, ORAI1, RUVBL1, SLC45A4, CPEB2, GATM, CLCN3,
BANP, BNIP3, HMX2, RBP5, CLSTN3, GABRR3, CCDC102B, NT5C3A, PPP1R37, GRIA2, HDGF, TMEM131L, PLGRKT, ENTPD6, HIVEP2, PRMT2, MXD4, ARHGEF5, SHB, RPS6KA4, NME1-NME2, NME1, AMPD3, HOXA13, RPS20,
RPL11, PLEKHA2, SERTAD4, PAXBP1, OR5M9, POLR2J2, TEAD4, TAS2R8, GORASP2, MBNL2, STARD7, SRBD1, SPRED2, WDR12, CARF, TSPAN33, RGPD3, HSPA2, REL, ZNF831, TCF12, NUF2, USP30, RAD54B, CHRNA10,
C10orf88, MED23, MRPS31, DDRGK1, TXNDC9, EIF5B, TIGD1, EIF4E2, OTUB2, PNPLA3, CCDC28B, SOD2, MRPL21, IGHMBP2, CELSR2, TMEM52B, FYN, RIMBP2, MVP, TTC19, RASSF5, INTS1, PLCXD3, SLC6A9, UTP18,
MBTD1, NME7, BLZF1, TAS2R60, ZNF724, HCN4, KCTD9, CDCA2, NR1H3, ACP2, ERCC5, RNF220, RPL7A, MED22, PLPPR2, SNX15, DEF6, FSBP, KRR1, BEND3, GRIP1, SMNDC1, LRRK1, DAGLB, SORBS1,
VPS26B, NCAPD3, CERKL, ATAD2, NRCAM, MCUR1, PLAGL1, UBE2T, PDRG1, DHX36, IFRD1, RABIF, NEURL1B, GTF3A, AURKAIP1, SEMA3F, ACVR2B, LYN, GSE1, GDF5, SNX10, TSSC4, TMEM9B, KIFAP3, ARL6IP6,
OCM, IRX2, IRX2-DT, RUNX1T1, CNDP1, CCSER2, PPP1R12B, RBBP5, TMSB4X, IFNAR1, MTRNR2L8, PMS2, AIMP2, SCD, H3C6, ELF1, TOR1AIP1, ZNF12, WDR7, IL12A, DUSP10, GLG1, TFPT, PRPF31, ACAT2,
ATP2B4, ASNSD1, ASDURF, ST7, PEMT, PLEKHG1, KDM5C, WWTR1, XPO5, POLH, IPO4, KHDRBS1, FYB1, TMCC2, ERBB3, DNAJA3, STMND1, ALKBH5, CFAP36, IFT172, ANKRD24, SNRPB, SNX12, SIRT6, ARHGEF38,
RGS13, CHD1L, NDEL1, FAM227A, CBY1, ARHGEF7, C10orf71, WDR5B, XRCC2, NRARP, PLXNA2, MRPS26, NTMT2, DDX49, COPE, TUBG2, SOX12, DCTN1, AFTPH, SLC26A4, SPIB, EIF1AD, BANF1, TMEM65, PAFAH2,
MCRS1, ABHD8, TMEM250, RAD21, SH3BP4, SYTL2, TMED4, PREB, MFF, RGPD4, LOC100289561, ING4, STX12, G6PC3, SMAD3, HINT1, NDUFS2, MRPL20, RBM47, VDAC3, IGDCC4, COQ10B, ABCF3, CDR2L, H2AJ,
SLC12A9, EPHB4, PAGR1, EID2B, ANO10, ABHD5, PLCB4, EEF2, DNAJB4, APELA, RBM17, PRRG2, NOSIP, POU2AF3, CLASP2, SAYSD1, TAMALIN, JRK, SLC18B1, CHD1, PLEKHG7, MOK, ID3, SP2, SBNO1,
FERMT2, TATDN3, NSL1, SFSWAP, CFAP58, COPS7A, BEST1, YBX3, ARHGAP24, RPS13, SAFB2, SAFB, UPK3A, SLX9, SIX2, ZNF576, PCYT1B, IRGQ, FAM220A, SLC7A11, RANBP3, SSBP1, FAIM, BCAS2, RPS7,
LCOR, RGL1, TAS2R50, MTFR1, EBF2, ABCA3, TAF15, OR10J3, SMG7, RARA, PPP3CC, SUPT7L, SLC4A1AP, HCAR3, CXCR5, SAPCD2, STX16, RCC2, PIH1D2, NKAPD1, BMP2, FAM131C, CPD, ANK3, ZNF658,
CNIH4, TBL1X, POLR2J, SH3YL1, ACP1, STRAP, PITPNB, LRRD1, ESRRG, PTGS1, SDE2, ANAPC15, RALGPS1, PMAIP1, DCP1A, EIF3H, CDC7, PTK2, SCAMP1, ZBTB38, ZMPSTE24, SRSF10, AFF1, SYNGR4, ZHX2,
IL4R, HEXIM2, C11orf52, HTR3D, PDE4B, LMO7, ZNF430, HSF2, KHDC4, GJB6, B4GALT3, C1orf141, ISY1-RAB43, ISY1, ZFHX3, SRD5A1, SMR3A, TRMT9B, GNRH1, STX6, MRPL54, ZNF106, ZNF165, GALNT10, EFR3B,
DFFB, CEP104, DGKA, STOM, MXD3, VPS13A, SLC39A13, AP1M1, ZNF408, FEM1A, ARHGAP1, CHMP7, TAS2R46, ZNF613, TSNARE1, RHOV, KBTBD6, SCAND1, PCNX4, HNRNPL, ZC3H8, ALG10, MYPOP, CD86, ST18,
ALG5, OSBPL3, RPS26, ADARB1, ZMYM4, ING3, YIPF2, TIMM29, PIM1, ZBTB7A, HMGB1, ZFYVE26, NUP93, GNB3, TRIOBP, MAN1B1, CSMD3, ATXN2, MAPK10, PIP4P1, ING5, SYNE2, DPH5, ATAD5, NMNAT1,
LZIC, SYT1, SNAI3, MZT1, BORA, ZBTB17, NBPF1, KANK1, C2orf80, SMDT1, DLGAP4, RNF44, KCNG3, HSPE1-MOB4, HSPE1, HSPD1, UCKL1, LILRB1, NR1H2, GTPBP10, ZNF384, ZNF416, WSB1, SPATS2L, DNAH5,
RTL10, GNB1L, CXorf38, SMIM11B, SMIM11, ZBTB20, ATG2A, TYW2, PAPSS1, TAF10, PRPF6, RPL29, MIS18A, ZNF3, MRPL3, KLF10, PROM1, PRELID3B, MRPL16, RAD23A, SGPP2, TMEM62, MEX3A, LMNA, PEX3,
ADAT2, LENG8, CDX2, ZNF668, ZNF646, MAK, SPIC, HINFP, COP1, STS, PUDP, JAZF1, RER1, NUP50, MORN1, FUBP1, LONP1, CATSPERD, POU5F1B, LSG1, MGAM2, ZDHHC5, MLST8, PPP1R11, NUDCD1
